# GO0032584 growth cone membrane

Organism: Homo sapiens
Source: miEAA, miRWalk GO mature

microRNAs (13):
hsa-miR-124-3p hsa-miR-125b-5p hsa-miR-155-5p hsa-miR-18a-3p hsa-miR-193b-3p hsa-miR-3200-3p hsa-miR-331-3p hsa-miR-33a-5p hsa-miR-423-3p hsa-miR-615-3p hsa-miR-661 hsa-miR-877-3p hsa-miR-93-3p
